Relations of Homo sapiens ZMIZ2 in curated interaction databases, through Pathway Commons

ZMIZ2 interacts with AICDA (BioGRID) [PMID 23277564]; AR (BioGRID) [PMID 16051670]; ARSJ (BioGRID) [PMID 25416956]; ASB13 (IntAct/BioGRID) [PMID 25416956]; BANP (IntAct/BioGRID) [PMID 25416956, 26871637]; C2orf88 (IntAct/BioGRID) [PMID 25416956]; CPNE7 (IntAct/BioGRID) [PMID 32296183]; CRCP (IntAct/BioGRID) [PMID 25416956]; CTNNB1 (BioGRID) [PMID 31527801]; DISC1 (IntAct) [PMID 31413325]; ETV4 (IntAct/BioGRID) [PMID 35140242]; FRS3 (IntAct/BioGRID) [PMID 32296183]; GCM2 (IntAct/BioGRID) [PMID 32296183]; HDAC1 (BioGRID) [PMID 34709266]; HOXB2 (IntAct) [PMID 35016035]; INTS4 (IntAct/BioGRID) [PMID 25416956]; IRF4 (IntAct/BioGRID) [PMID 35140242]; KPNA4 (IntAct/BioGRID) [PMID 35044719]; LRRC37A11P (BioGRID) [PMID 25416956]; MCPH1 (BioGRID) [PMID 29150431]; MVP (BioGRID) [PMID 24722188]; NBL1 (IntAct/BioGRID) [PMID 25416956]; NCOR2 (IntAct) [PMID 35044719]; PAX9 (IntAct/BioGRID) [PMID 35140242]; PHF21A (BioGRID) [PMID 34709266].
ZMIZ2 interacts with PIAS1 (BioGRID) [PMID 20159969]; PIAS3 (BioGRID) [PMID 20159969]; PIAS4 (BioGRID) [PMID 20159969]; PIN1 (IntAct/BioGRID/HPRD) [PMID 16189514, 25416956, 32296183]; PRNP (BioGRID) [PMID 36543142]; RANBP3 (BioGRID) [PMID 25416956]; SALL2 (IntAct/BioGRID/HPRD) [PMID 16189514, 25416956]; SCAMP1 (IntAct/BioGRID) [PMID 25416956]; SELENOV (IntAct/BioGRID) [PMID 25416956]; SLC39A7 (IntAct/BioGRID) [PMID 30021884]; SLX4 (BioGRID) [PMID 37071664]; SMARCA4 (BioGRID) [PMID 16051670]; SMARCE1 (BioGRID) [PMID 16051670]; SNRNP40 (BioGRID) [PMID 37689310]; SOCS6 (BioGRID) [PMID 21988832]; SOX15 (IntAct/BioGRID) [PMID 35140242]; SOX2 (IntAct/BioGRID) [PMID 35140242]; SOX6 (IntAct/BioGRID) [PMID 35140242]; SOX7 (IntAct) [PMID 35016035]; SP7 (IntAct/BioGRID) [PMID 35140242]; SS18L1 (IntAct/BioGRID) [PMID 32296183]; SSX2 (IntAct/BioGRID) [PMID 25416956]; SSX2B (IntAct/BioGRID) [PMID 25416956]; TLE3 (BioGRID) [PMID 37689310]; TLX3 (IntAct/BioGRID) [PMID 35140242].
ZMIZ2 interacts with TOP3B (BioGRID) [PMID 35748872]; TP53 (BioGRID) [PMID 17584785]; TRAPPC6A (IntAct/BioGRID) [PMID 25416956]; TRIM25 (BioGRID) [PMID 29117863]; TRIM67 (BioGRID) [PMID 36215168]; USP7 (BioGRID) [PMID 31527801].